gga-miR-138-1-3p
Gallus gallus, miRDB v6.0

Method: targets predicted by MirTarget, scored from 50 to 100; a score above 80 is most likely real

Predicted targets, score 80 to 90 (79):
FUT9, REXO4, EHF, BRWD3, STRN, GGT5, CUL2, MDN1, SHOC2, BECN1, LEPROT, GADL1, RECK, GYG2, CCNC, RAC1, YIPF4, ZNF703, CLCN5, ETNK1, ETF1, MYNN, LCORL, CDH11, AFF1,
CBX7, FBXL17, CRK, CCNY, ATRNL1, FERMT2, SLC13A1, SLC7A7, TRRAP, PLCXD3, MYLK3, RC3H1, ABL2, CHKA, THNSL1, E2F3, BNC1, CXCR4, NR2E1, SNX25, PAPD5, ABHD18, THL, PDE7A, ANKRD33B,
PSEN2, CTNNAL1, APOOL, LACTB2, RNF2, CCDC88A, HDGFRP3, NHLRC1, CFC1, DCK, HNRNPLL, PCMTD2, NTRK2, MLXIP, PCSK5, UPB1, CRYBA1, TRPV6, IKZF1, ATP10B, ZFR2, OSBPL11, GABPA, GABRB3, NOVA1,
LOC107049447, LCMT2, KIAA0232, SLC7A9

Predicted targets, score 90 to 100 (38):
VPS4B, STK4, HESX1, ZNF207, HDAC9, UQCRHL, ROR1, LOC101750509, CD200, CROT, UQCC1, ATRN, GPR180, BDP1, VGLL4, FRY, MARCHF1, RGS9BP, NCKAP1, EVA1C, SH2D4B, RAB3A, YPEL2, TERF2IP, CNOT6L,
ZNF518A, LDLRAD4, RSBN1L, MSANTD4, NECAB1, FRS2, HLX, CDC14B, ZNF622, MAP3K1, RAP2A, SCN3A, DDX20

Transcript models since retired from RefSeq, score 80 or more (75):
- XM_015288652
- XM_015285297
- XM_004942427
- XM_015285293
- XM_015291028
- XM_015290538
- XM_015296363
- XM_015290536
- XM_015282045
- XM_015294313
- XM_015286809
- XM_015294314
- XM_004938836
- XM_015287955
- XM_015290941
- XM_015290540
- XM_015295785
- XM_015279670
- XM_015290532
- XM_015282271
- XM_015292964
- XM_015276519
- XM_015275457
- XM_015284630
- XM_004941098
- XM_015290942
- XM_015285296
- XM_015286808
- XM_015282277
- XM_424781
- XM_015287956
- XM_015279904
- XM_015285719
- XM_015281336
- XM_015282276
- XM_015276194
- XM_001233571
- XM_015278533
- XM_015283795
- XM_015282273
- XM_015288827
- XM_015276562
- XM_015295784
- XM_015291728
- XM_015279909
- XM_015290539
- XM_015282275
- XM_015299792
- XM_015282274
- XM_015289957
- XM_015280708
- XM_015285295
- XM_015282047
- XM_004949600
- XM_015279900
- XM_015293057
- XM_015288654
- XM_015282270
- XM_004938143
- XM_015281338
- XM_015299146
- XM_015290375
- XM_015279651
- XM_015290535
- XM_015274682
- XM_004949235
- XM_015288047
- XM_015290537
- XM_015292963
- XM_015290534
- XM_004944592
- XM_420549
- XM_015278532
- XM_015290541
- XM_015281230
